GO term: neurotransmitter receptor activity
Species: Xenopus tropicalis
Database: Gene Ontology annotations
Description: Combining with a neurotransmitter and transmitting the signal to initiate a change in cell activity.
Identifier: GO:0030594
Parent terms: is a signaling receptor activity
Child terms with annotated genes: transmitter-gated channel activity (51); postsynaptic neurotransmitter receptor activity (31); G protein-coupled neurotransmitter receptor activity (10)
Aspect: molecular function
Evidence codes: IBA biological aspect of ancestor; IEA electronic annotation

Genes annotated directly (1):
- p2ry11 (purinergic receptor P2Y, G-protein coupled, 11): enables, IEA; IBA

Genes annotated directly: enables, IBA (35):
chrna5 LOC116411747 LOC100497949 LOC116411746 htr2b hrh4.e1 hrh4.g3 chrna9 hrh4.g1 hrh4.d1 hrh4.f1 chrna1 htr2c LOC100496115 zng1a hrh4.f6 LOC100487782 chrna4 hrh4.f7 htr2a chrna6 chrnb3 hrh4.f5 chrna10 LOC116411748
chrna7 LOC101732933 LOC100494476 htr6 LOC116411749 htr1e htr1f hrh4.f2 LOC100489755 hrh2

Further genes annotated to more specific terms (56):
chrm1, chrm2, chrm3, chrm4, chrm5, chrna1.2, chrna2, chrna3l, chrnb1, chrnb2, chrnb4, chrnd, chrne, chrng, dedd2, drd1, drd1c, drd2, drd4, drd5, gabra1, gabrg2, gabrp, glra1, glra2,
glra3, gria1, gria2, gria3, gria4, grid1, grid2, grik1, grik2, grik3, grik4, grik5, grik5l, grin1, grin2a, grin2b, grin2c, grin2d, grin3a, grin3b, htr3a, htr3b, kctd12, kctd16, kctd8,
LOC100490372, LOC100494266, LOC101731452, LOC116410385, XB5799637, XB5843935
